Organism: Saccharomyces cerevisiae S288C
Source: Saccharomyces Genome Database phenotype annotations

Genes whose perturbation gives this phenotype (3):
- PMR1 (Ca(2+)/Mn(2+)-transporting P-type ATPase PMR1): null, classical genetics PMID:32957533
- AHP1 (thioredoxin peroxidase AHP1): null, classical genetics PMID:32957533
- PMC1 (calcium-transporting ATPase PMC1): null, classical genetics PMID:32957533

Phenotype: resistance to chemicals: decreased (oleandrin)
Parent terms: is a resistance to chemicals: decreased
